Organism: Homo sapiens
Source: miEAA, miRBase Seed family mature

microRNAs (1):
- hsa-miR-3197

microRNA set: GAGGCGC
